# Adiponectin levels

Organism: Homo sapiens
Source: Harmonizome dataset GWAS Catalog SNP-Phenotype Associations
Set type: phenotype
Association: gene-phenotype associations by manual GWAS curation
Measurement: genetic association by data aggregation from genome-wide association and other genetic association studies

Adiponectin measurement is a measurement of the circulating hormone adiponectin in serum. Adiponectin regulated modulates glucose regulation and fatty acid catabolism. Adiponectin levels have been shown to beinversely correlated with with the risk of type 2 diabetes, coronary artery disease, stroke, and several metabolic traits. (Experimental Factor Ontology, EFO_0004502)

Genes (18):
- CDH13 (cadherin 13)
- ADIPOQ (adiponectin, C1Q and collagen domain containing)
- CMIP (c-Maf inducing protein)
- LOC102724699
- LINC01153 (long independently transcribed non-coding RNA 1153)
- PBRM1 (polybromo 1)
- PEPD (peptidase D)
- ATP6V0A2 (ATPase H+ transporting V0 subunit a2)
- KNG1 (kininogen 1)
- ARL15 (ARF like GTPase 15)
- PSMD10P2 (proteasome 26S subunit, non-ATPase, 10 pseudogene 2)
- LINC01214 (long independently transcribed non-coding RNA 1214)
- DLG4 (discs large MAGUK scaffold protein 4)
- OFCC1 (orofacial cleft 1 candidate 1 (pseudogene))
- HIVEP2 (HIVEP zinc finger 2)
- PDE3B (phosphodiesterase 3B)
- RBMS2 (RNA binding motif single stranded interacting protein 2)
- NMU (neuromedin U)

Link: https://www.ebi.ac.uk/gwas/search?query=Adiponectin levels
